Organism: Drosophila melanogaster
Source: Alliance of Genome Resources curated wild-type expression

Genes expressed here (1):
- dsx (doublesex): (wandering third instar larval stage, in situ reporter) PMID:20454565

Structure: fourth segment of antenna
A small ring at the base of the 5th segment, where it attaches to the 3rd segment.
Identifier: FBbt:00004516
Synonyms: antennal segment 4
Parent terms: is a basal cylinder
